Organism: Homo sapiens
Source: DGIdb

Targets (9):
- HTR1A (5-hydroxytryptamine receptor 1A): agonist; GuideToPharmacology
- HTR1B (5-hydroxytryptamine receptor 1B): agonist; ChEMBL, GuideToPharmacology, TTD
- HTR1D (5-hydroxytryptamine receptor 1D): agonist; ChEMBL, GuideToPharmacology, TTD
- HTR1E (5-hydroxytryptamine receptor 1E): agonist; GuideToPharmacology
- HTR1F (5-hydroxytryptamine receptor 1F): agonist; GuideToPharmacology
- HTR2A (5-hydroxytryptamine receptor 2A): agonist; GuideToPharmacology
- HTR5A (5-hydroxytryptamine receptor 5A): agonist; GuideToPharmacology
- HTR6 (5-hydroxytryptamine receptor 6): agonist; GuideToPharmacology
- PTGDR2 (prostaglandin D2 receptor 2): inhibitor; ChEMBL

Compound: DONITRIPTAN
